# positive regulation of erythrocyte enucleation

Organism: Sus scrofa
Source: Gene Ontology annotations
Aspect: biological process
Evidence codes: IEA electronic annotation

Any process that increases the frequency, rate or extent of erythrocyte enucleation.

Genes annotated directly (1):
- TRIM58 (tripartite motif containing 58): involved in, IEA

Identifier: GO:0061931
Parent terms: is a positive regulation of cellular component organization; is a regulation of erythrocyte enucleation
Regulates: positively regulates erythrocyte enucleation
